PMC3600261-BMRI2013-861460.pdf-49-KIT KIT
Homo sapiens, Enrichr library Rummagene kinases

Study: PMC3600261
Set type: gene sets mined from supplementary tables of open-access papers
Resource: https://rummagene.com/

Genes (16):
REXO1 TERT KLF4 LIN28B CDH1 LIN28A MEST GDF3 SOX2 STAT3 CD9 NANOGP1 CDK12 DPPA3 NANOG NANOGP8
